# Fetal Alcohol Syndrome

Organism: Homo sapiens
Source: Harmonizome dataset HuGE Navigator Gene-Phenotype Associations
Set type: phenotype
Association: gene-phenotype associations by automated GWAS curation
Measurement: genetic association by text-mining

A fetal alcohol spectrum disorder that results in severe mental and physical defects which can develop in a child when the mother drinks alcohol during pregnancy. The presenting features include craniofacial dysmorphology (microcephaly, smooth philtrum, thin upper lip, small eye openings), pre- and postnatal growth deficiency, and central nervous system dysfunction. (Human Disease Ontology, DOID_0050665)

Genes (1):
ADH1B
